Organism: Arabidopsis thaliana
Source: Gene Ontology annotations
Aspect: biological process
Evidence codes: IBA biological aspect of ancestor; IEA electronic annotation; IGI genetic interaction; IMP mutant phenotype

Genes annotated directly (8):
- IVD (isovaleryl-CoA-dehydrogenase): acts upstream of or within, IMP PMID:19929878
- BCDH BETA1: acts upstream of or within, IGI with DIN4 PMID:25986129 | involved in, IBA; IEA
- AT1G21540 (AMP-dependent synthetase and ligase family protein): involved in, IGI with AT1G21400, DIN4 PMID:34942034
- AT5G34780 (thiamine diphosphate-binding fold (THDP-binding) superfamily protein): involved in, IBA
- AT4G16800 (ATP-dependent caseinolytic (Clp) protease/crotonase family protein): acts upstream of or within, IMP PMID:29742810
- AT5G09300 (thiamine diphosphate-binding fold (THDP-binding) superfamily protein): acts upstream of or within, IGI with AT1G21400 PMID:25986129 | involved in, IBA
- DIN4 (Transketolase family protein): acts upstream of or within, IGI with BCDH BETA1 PMID:25986129 | involved in, IBA; IEA
- AT1G21400 (thiamine diphosphate-binding fold (THDP-binding) superfamily protein): acts upstream of or within, IGI with AT5G09300 PMID:25986129 | involved in, IBA

Further genes annotated to more specific terms (19):
AT4G13360 AT1G06550 MCCB AT4G20930 ALDH6B2 ETFBETA AT1G71180 AT2G30660 BCAT-1 AT3G24360 ETFQO AT2G30650 MCCA AT1G71170 AT4G31810 AT2G26800 AT4G29120 AT3G60510 CHY1

GO term: branched-chain amino acid catabolic process
The chemical reactions and pathways resulting in the breakdown of amino acids containing a branched carbon skeleton, comprising isoleucine, leucine and valine.
Identifier: GO:0009083
Synonyms: branched chain family amino acid breakdown; branched chain family amino acid catabolic process; branched chain family amino acid catabolism; branched chain family amino acid degradation
Parent terms: is a amino acid catabolic process; is a branched-chain amino acid metabolic process; is a carboxylic acid catabolic process
Child terms with annotated genes: L-leucine catabolic process (7); L-valine catabolic process (14)
